# branched-chain 2-oxo acid dehydrogenase activity

Organism: Gallus gallus
Source: Gene Ontology annotations
Aspect: molecular function
Evidence codes: IEA electronic annotation

Catalysis of the reaction: N(6)-[(R)-lipoyl]-L-lysyl-[dihydrolipoyllysine-residue (2-methylpropanoyl)transferase] + 3-methyl-2-oxobutanoate + H+ = N(6)-[(R)-S(8)-2-methylpropanoyldihydrolipoyl]-L-lysyl-[dihydrolipoyllysine-residue (2-methylpropanoyl)transferase] + CO2. Also acts on 4-methyl-2-oxopentanoate and (S)-3-methyl-2-oxopentanoate, so that it acts on the 2-oxo acids that derive from the action of transaminases on valine, leucine and isoleucine.

Genes annotated directly (2):
- BCKDHA (branched chain keto acid dehydrogenase E1, alpha polypeptide): enables, IEA
- BCKDHB (branched chain keto acid dehydrogenase E1 subunit beta): contributes to, IEA | enables, IEA

Identifier: GO:0003863
Parent terms: is a oxidoreductase activity, acting on the aldehyde or oxo group of donors, disulfide as acceptor
